syndromic X-linked intellectual developmental disorder Bain type
Homo sapiens, Alliance of Genome Resources disease annotations

A syndromic X-linked syndromic intellectual disability characterized by delayed psychomotor development, impaired intellectual development with behavioral abnormalities, and musculoskeletal and growth abnormalities that has material basis in heterozygous mutation in the HNRNPH2 gene on chromosome Xq22.1.

Identifier: DOID:0070538
Synonyms: Bain type of X-linked syndromic mental retardation; HNRNPH2-related neurodevelopmental disorder; HNRNPH2-RNDD; INTELLECTUAL DISABILITY, X-LINKED, SYNDROMIC, BAIN TYPE; Mental Retardation, X-linked, Syndrome, Bain Type; MRXSB
Parent terms: is a syndromic X-linked intellectual disability
Evidence codes: IAGP association of genotype and phenotype; IEA electronic annotation

Associated genes (1):
- HNRNPH2 (heterogeneous nuclear ribonucleoprotein H2): implicated via orthology, IEA based on Hnrnph2 (Mmu) | implicated, IAGP
